Ctsl
Mus musculus, miEAA, NPInter mature

microRNAs (14):
- mmu-miR-10b-3p
- mmu-miR-140-3p
- mmu-miR-142a-3p
- mmu-miR-1951
- mmu-miR-196a-2-3p
- mmu-miR-26a-5p
- mmu-miR-26b-3p
- mmu-miR-320-3p
- mmu-miR-340-3p
- mmu-miR-421-3p
- mmu-miR-467e-3p
- mmu-miR-665-3p
- mmu-miR-876-3p
- mmu-miR-9-3p
